retinitis pigmentosa 40
Homo sapiens, Rat Genome Database disease ontology annotations

A retinitis pigmentosa that has material basis in mutation in the PDE6B gene on chromosome 4p16.

Identifier: DOID:0110375
Synonyms: Rod-cone dysplasia 1; Rod-cone dysplasia 1a; RP40
Parent terms: is a autosomal recessive disease; is a retinitis pigmentosa
Evidence codes: IAGP association of genotype and phenotype; ISS sequence or structural similarity

Genes annotated directly (14):
- MERTK (MER proto-oncogene, tyrosine kinase): IAGP from ClinVar PMID:28492532
- USH2A (usherin): IAGP from ClinVar PMID:10729113; IAGP from ClinVar PMID:20507924; IAGP from ClinVar PMID:34948090
- PDE6B (phosphodiesterase 6B): IAGP from ClinVar; IAGP from OMIM; IAGP from ClinVar PMID:16199547; 13 more
- BEST1 (bestrophin 1): IAGP from ClinVar
- RP1L1 (RP1 like 1): IAGP from ClinVar
- PRPF3 (pre-mRNA processing factor 3): IAGP from ClinVar PMID:11773002
- CC2D2A (coiled-coil and C2 domain containing 2A): IAGP from ClinVar PMID:16199547; IAGP from ClinVar PMID:19777577
- RPE65 (retinoid isomerohydrolase RPE65): IAGP from ClinVar PMID:18539930
- ZNF408 (zinc finger protein 408): IAGP from ClinVar
- PRPH2 (peripherin 2): IAGP from ClinVar PMID:10627133; IAGP from ClinVar PMID:11139241
- PDE6A (phosphodiesterase 6A): IAGP from ClinVar PMID:16199547
- OFD1 (OFD1 centriole and centriolar satellite protein): IAGP from ClinVar PMID:11179005
- ABCA4 (ATP binding cassette subfamily A member 4): IAGP from ClinVar; IAGP from ClinVar PMID:10413692; IAGP from ClinVar PMID:10458172; 10 more
- CRB1 (crumbs cell polarity complex component 1): IAGP from ClinVar; IAGP from ClinVar PMID:10508521
